# Sulindac

Organism: Homo sapiens
Source: Harmonizome dataset CTD Gene-Chemical Interactions
Set type: chemical
Association: gene-chemical associations by manual literature curation
Measurement: association by literature curation

A monocarboxylic acid that is 1-benzylidene-1H-indene which is substituted at positions 2, 3, and 5 by methyl, carboxymethyl, and fluorine respectively, and in which the phenyl group of the benzylidene moiety is substituted at the para position by a methylsulfinyl group. It is a prodrug for the corresponding sulfide, a non-steroidal anti-inflammatory drug, used particularly in the treatment of acute and chronic inflammatory conditions. (Chemical Entities of Biological Interest Ontology, CHEBI_9352)

Genes (111):
EGF, UGT1A3, UGT1A1, SLC22A1, SLC22A2, RB1, H2AX, NFKB1, AKR1B1, CTNNB1, TNFRSF10B, MAPK8, UGT1A10, SLC22A11, AKT1, ALB, GDF15, ICAM1, PTGS2, NFKBIA, RELA, CYP1A1, CLU, GRIN1, GRIN2B,
CCND1, CYP1B1, SULT1E1, SAT2, E2F1, GCLC, PCNA, GAL, BIRC2, BAK1, MYC, TNFSF10, MAPK1, TEK, GLO1, STAT3, AHR, CASP3, CDKN1B, SLC22A9, MAPK3, HMOX1, AIFM1, AMD1, UGT2B7,
IL24, APC, FOS, GSTT1, DFFB, ILK, PPARD, HIF1A, ALOX15, CCNE1, JUN, CHUK, CASP8, AKR1B10, CASP9, BCL2L1, BIRC5, UGT1A4, TDO2, PARP1, TP53, TNF, CDK2, CSK, MMP7,
AKR1C3, ENDOG, XIAP, RET, TIMP1, KRAS, CDK4, AKR1C1, BIRC3, TGFB1, ABCC1, UGT1A8, REN, ABCC3, AKR1C2, SRC, SLC22A7, PLA2G4A, BAD, TCF4, GSK3B, CDKN1A, IFNG, SOD1, HSF1,
BCL2, NQO1, CDK6, FMO3, GAP43, SLC22A6, LEF1, BAX, IKBKB, CCNA2, IL1B

Link: http://ctdbase.org/detail.go?type=chem&acc=D013467
